# Regulatory innate lymphoid cell, Kidney

Organism: Mus musculus
Source: CellMarker 2.0
Tissue: Kidney
Condition: normal

Marker genes (4):
- Il7r (interleukin 7 receptor): reported as CD127; experiment (PMID 31685310)
- Thy1 (thymus cell antigen 1, theta): reported as CD90; experiment (PMID 31685310)
- Ptprc (protein tyrosine phosphatase receptor type C): experiment (PMID 31685310)
- Il10 (interleukin 10): experiment (PMID 31685310)

Cell Ontology: CL:0001065
Papers: Regulatory innate lymphoid cells suppress innate immunity and reduce renal ischemia/reperfusion injury. Kidney international 2019 (PMID 31685310)
